Organism: Homo sapiens
Source: Gene Ontology annotations
Aspect: molecular function
Evidence codes: IEA electronic annotation; TAS traceable author statement

Genes annotated directly (2):
- HSD17B2 (hydroxysteroid 17-beta dehydrogenase 2): enables, TAS PMID:17538076
- AKR1C1 (aldo-keto reductase family 1 member C1): enables, IEA

GO term: 17-alpha,20-alpha-dihydroxypregn-4-en-3-one dehydrogenase [NAD(P)+] activity
Catalysis of the reaction: NAD(P)+ + 17-alpha,20-alpha-dihydroxypregn-4-en-3-one = NAD(P)H + H+ + 17-alpha-hydroxyprogesterone.
Identifier: GO:0047006
Synonyms: 17-alpha,20-alpha-dihydroxypregn-4-en-3-one dehydrogenase activity
Parent terms: is a steroid dehydrogenase activity, acting on the CH-OH group of donors, NAD or NADP as acceptor
